Organism: Mus musculus (genes given as human orthologs)
Source: Harmonizome dataset MPO Gene-Phenotype Associations
Set type: phenotype
Association: gene-phenotype associations from phenotyping studies of knockout mice
Measurement: association by various assays depending on phenotype

Genes (22):
CACNA1F, SLC4A3, SLC4A7, NDUFS4, SLC17A7, NR2E1, CDKN2A, PPT1, CLN8, PLA2G6, DNAJC5, F3, CTNNB1, MERTK, PDE6B, CTSD, CISD2, PAX6, SCD, CRX, EDA, CLCN3

Set: blindness
Link: http://www.informatics.jax.org/searches/Phat.cgi?id=MP:0002001
